# muscle cell differentiation

Organism: Homo sapiens
Source: Harmonizome dataset GO Biological Process Annotations 2015
Set type: biological process

The process in which a relatively unspecialized cell acquires specialized features of a muscle cell. (Gene Ontology, GO_0042692)

Genes (116):
- ABL1 (ABL proto-oncogene 1, non-receptor tyrosine kinase)
- ACVR1 (activin A receptor type 1)
- AGT (angiotensinogen)
- AKT1 (AKT serine/threonine kinase 1)
- ASB2 (ankyrin repeat and SOCS box containing 2)
- ASF1A (anti-silencing function 1A histone chaperone)
- AVPR1A (arginine vasopressin receptor 1A)
- BARX2 (BARX homeobox 2)
- BCL9 (BCL9 transcription coactivator)
- BIN1 (bridging integrator 1)
- BMP2 (bone morphogenetic protein 2)
- BMP4 (bone morphogenetic protein 4)
- BNIP2 (BCL2 interacting protein 2)
- BOC (BOC cell adhesion associated, oncogene regulated)
- CACYBP (calcyclin binding protein)
- CALR (calreticulin)
- CBY1 (chibby 1, beta catenin antagonist)
- CDC42 (cell division cycle 42)
- CDH15 (cadherin 15)
- CDH2 (cadherin 2)
- CDON (cell adhesion associated, oncogene regulated)
- CHUK (component of inhibitor of nuclear factor kappa B kinase complex)
- CRIPTO (cripto, EGF-CFC family member)
- CTNNA1 (catenin alpha 1)
- CTNNA2 (catenin alpha 2)
- CTNNB1 (catenin beta 1)
- DICER1 (dicer 1, ribonuclease III)
- DTYMK (deoxythymidylate kinase)
- EDNRB (endothelin receptor type B)
- FBXO40 (F-box protein 40)
- FGF10 (fibroblast growth factor 10)
- FGF6 (fibroblast growth factor 6)
- FOXF1 (forkhead box F1)
- GATA6 (GATA binding protein 6)
- GLMN (glomulin)
- HACD1 (3-hydroxyacyl-CoA dehydratase 1)
- HEY2 (hes related family bHLH transcription factor with YRPW motif 2)
- HINFP (histone H4 transcription factor)
- HIRA (histone cell cycle regulator)
- HMGCR (3-hydroxy-3-methylglutaryl-CoA reductase)
- HRAS (HRas proto-oncogene, GTPase)
- IFT20 (intraflagellar transport 20)
- IFT88 (intraflagellar transport 88)
- IGF1 (insulin like growth factor 1)
- IGF2 (insulin like growth factor 2)
- IGFBP5 (insulin like growth factor binding protein 5)
- ISL1 (ISL LIM homeobox 1)
- ITGB1 (integrin subunit beta 1)
- JAG1 (jagged canonical Notch ligand 1)
- KDM6B (lysine demethylase 6B)
- KLHL40 (kelch like family member 40)
- KRAS (KRas proto-oncogene, GTPase)
- LGALS1 (galectin 1)
- MAML1 (mastermind like transcriptional coactivator 1)
- MAP2K6 (mitogen-activated protein kinase kinase 6)
- MAPK11 (mitogen-activated protein kinase 11)
- MAPK12 (mitogen-activated protein kinase 12)
- MAPK14 (mitogen-activated protein kinase 14)
- MBNL1 (muscleblind like splicing regulator 1)
- MEF2A (myocyte enhancer factor 2A)
- MEF2C (myocyte enhancer factor 2C)
- MESP1 (mesoderm posterior bHLH transcription factor 1)
- MET (MET proto-oncogene, receptor tyrosine kinase)
- MRTFA (myocardin related transcription factor A)
- MRTFB (myocardin related transcription factor B)
- MTPN (myotrophin)
- MYEF2 (myelin expression factor 2)
- MYF5 (myogenic factor 5)
- MYF6 (myogenic factor 6)
- MYOCD (myocardin)
- MYOD1 (myogenic differentiation 1)
- MYOG (myogenin)
- NEO1 (neogenin 1)
- NFATC3 (nuclear factor of activated T cells 3)
- NFATC4 (nuclear factor of activated T cells 4)
- NKX2-5 (NK2 homeobox 5)
- NOX4 (NADPH oxidase 4)
- NRAS (NRAS proto-oncogene, GTPase)
- NRG1 (neuregulin 1)
- NTF3 (neurotrophin 3)
- NTN3 (netrin 3)
- PITX2 (paired like homeodomain 2)
- PLG (plasminogen)
- QKI (QKI, KH domain containing RNA binding)
- RARA (retinoic acid receptor alpha)
- RARB (retinoic acid receptor beta)
- RB1 (RB transcriptional corepressor 1)
- REST (RE1 silencing transcription factor)
- RORA (RAR related orphan receptor A)
- RXRA (retinoid X receptor alpha)
- RXRB (retinoid X receptor beta)
- SEMA4C (semaphorin 4C)
- SHH (sonic hedgehog signaling molecule)
- SIX1 (SIX homeobox 1)
- SIX4 (SIX homeobox 4)
- SKI (SKI proto-oncogene)
- SLC9A1 (solute carrier family 9 member A1)
- SMARCA2 (SWI/SNF related BAF chromatin remodeling complex subunit ATPase 2)
- SMARCA4 (SWI/SNF related BAF chromatin remodeling complex subunit ATPase 4)
- SMARCD3 (SWI/SNF related BAF chromatin remodeling complex subunit D3)
- SORT1 (sortilin 1)
- SOX6 (SRY-box transcription factor 6)
- SOX9 (SRY-box transcription factor 9)
- SPAG9 (sperm associated antigen 9)
- SRF (serum response factor)
- SYNE1 (spectrin repeat containing nuclear envelope protein 1)
- TBX18 (T-box transcription factor 18)
- TBX3 (T-box transcription factor 3)
- TBX5 (T-box transcription factor 5)
- TCF3 (transcription factor 3)
- TMEM204 (transmembrane protein 204)
- TSC1 (TSC complex subunit 1)
- TSHZ3 (teashirt zinc finger homeobox 3)
- WNT10B (Wnt family member 10B)
- WNT4 (Wnt family member 4)
- WNT7B (Wnt family member 7B)

Link: http://amigo.geneontology.org/amigo/term/GO:0042692
